Organism: Caenorhabditis elegans
Source: Gene Ontology annotations
Aspect: biological process
Evidence codes: IMP mutant phenotype

Genes annotated directly (1):
- Y39A1A.21 (ATP synthase subunit C lysine N-methyltransferase): involved in, IMP PMID:30530489

GO term: positive regulation of proton-transporting ATP synthase activity, rotational mechanism
Any process that activates or increases the frequency, rate or extent of proton-transporting ATP synthase activity, rotational mechanism.
Identifier: GO:1905273
Synonyms: positive regulation of H+-transporting ATP synthase activity; positive regulation of hydrogen ion translocating F-type ATPase activity; positive regulation of hydrogen ion transporting ATP synthase activity, rotational mechanism; positive regulation of hydrogen ion transporting two-sector ATPase activity; up regulation of H+-transporting ATP synthase activity; up regulation of hydrogen ion translocating F-type ATPase activity
Parent terms: is a positive regulation of ligase activity; is a positive regulation of cation channel activity
